Organism: Rattus norvegicus
Source: Gene Ontology annotations
Aspect: biological process
Evidence codes: IBA biological aspect of ancestor; IDA direct assay; IEA electronic annotation; IMP mutant phenotype; ISO sequence orthology; ISS sequence or structural similarity

Genes annotated directly (9):
- Adrb1 (adrenoceptor beta 1): involved in, IMP PMID:18262504
- Cx3cl1 (C-X3-C motif chemokine ligand 1): involved in, IMP PMID:19748551
- Gabrb3 (gamma-aminobutyric acid type A receptor subunit beta 3): acts upstream of or within, ISO | acts upstream of or within positive effect, ISO | involved in, ISO
- Glra1 (glycine receptor, alpha 1): acts upstream of or within, ISO | involved in, ISS; ISO
- Insyn1 (inhibitory synaptic factor 1): involved in, ISS; IBA; IEA; ISO
- Insyn2a (inhibitory synaptic factor 2A): involved in, IBA; ISO
- Nlgn3 (neuroligin 3): acts upstream of or within, ISO | involved in, IDA PMID:19406211; ISO
- Npas4 (neuronal PAS domain protein 4): acts upstream of or within, ISO | involved in, ISS; ISO
- Syt1 (synaptotagmin 1): involved in, IMP PMID:35701163

Genes annotated directly: acts upstream of or within, ISO (6):
- Adora2a (adenosine A2a receptor)
- Bdnf (brain-derived neurotrophic factor)
- Chrna4 (cholinergic receptor nicotinic alpha 4 subunit)
- Drd4 (dopamine receptor D4)
- Grik1 (glutamate ionotropic receptor kainate type subunit 1)
- Grik2 (glutamate ionotropic receptor kainate type subunit 2)

Shown not to apply (1):
- Nlgn1 (neuroligin 1): involved in, IDA PMID:17582332; ISO

GO term: inhibitory postsynaptic potential
A process that causes a temporary decrease in postsynaptic membrane potential due to the flow of negatively charged ions into the postsynaptic cell. The flow of ions that causes an IPSP is an inhibitory postsynaptic current (IPSC) and makes it more difficult for the neuron to fire an action potential.
Identifier: GO:0060080
Synonyms: regulation of inhibitory post-synaptic membrane potential
Parent terms: is a regulation of postsynaptic membrane potential; part of chemical synaptic transmission, postsynaptic
